Relations of Homo sapiens IAPP in curated interaction databases, through Pathway Commons

IAPP interacts with BACE1 (IntAct) [PMID 26840340]; BACE2 (IntAct) [PMID 26840340]; COL25A1 (HPRD) [PMID 15522881]; IDE (IntAct/DIP) [PMID 17051221]; INS (IntAct) [PMID 26840340]; P4HB (BioGRID) [PMID 26607804]; PCSK1 (HPRD) [PMID 3053705]; PCSK2 (HPRD) [PMID 3053705]; PDX1 (HPRD) [PMID 9115263]; RAMP1 (HPRD) [PMID 10385705]; RAMP2 (HPRD) [PMID 16531504]; SNCA (BioGRID) [PMID 29536165]; TRIP6 (BioGRID) [PMID 33961781].